Relations of Homo sapiens ZNF558 in curated interaction databases, through Pathway Commons

ZNF558 interacts with ALB (IntAct/BioGRID) [PMID 26186194, 28514442]; APOA1 (IntAct/BioGRID) [PMID 26186194, 28514442, 33961781]; APOE (BioGRID) [PMID 21163940]; CLK2 (IntAct/BioGRID) [PMID 32296183]; CSNK2A1 (IntAct/BioGRID) [PMID 32296183]; CUL3 (BioGRID) [PMID 35563538]; EFEMP2 (IntAct/BioGRID) [PMID 32296183]; EIF1AD (IntAct/BioGRID) [PMID 32296183]; EXOSC5 (BIND/IntAct/BioGRID/HPRD) [PMID 15231747]; FTL (IntAct/BioGRID) [PMID 28514442]; GSDMD (IntAct/BioGRID) [PMID 32296183]; HEXIM2 (IntAct/BioGRID) [PMID 32296183]; LZIC (IntAct/BioGRID) [PMID 32296183]; MAD2L2 (IntAct/BioGRID) [PMID 32296183]; MFAP1 (IntAct/BioGRID) [PMID 32296183]; MOV10 (BioGRID) [PMID 22658674]; NXF1 (BioGRID) [PMID 22658674]; RCBTB2 (IntAct/BioGRID) [PMID 26186194, 28514442]; SERPINA1 (IntAct/BioGRID) [PMID 26186194, 28514442, 33961781]; TF (BioGRID) [PMID 33961781]; TIAM1 (IntAct) [PMID 35914814]; TRIM28 (BioGRID) [PMID 33961781]; TSC22D4 (BioGRID) [PMID 33961781]; UBTFL1 (IntAct/BioGRID) [PMID 32296183]; VSIG4 (BioGRID) [PMID 33961781].